Organism: Homo sapiens
Source: TransmiR v3, ChIP-seq

Level 1: binding at a predicted promoter (3):
hsa-mir-663a, hsa-mir-10396a, hsa-mir-3648-2

Level 2: binding at a promoter supported by high-throughput data (1):
- hsa-mir-4485

Transcription factor: ARRB1 (arrestin beta 1)
